Phenotype: cross link induced focus formation variant
Species: Caenorhabditis elegans
Database: WormBase phenotype annotations
Description: Variations in the generation of foci that mark sites of aberrant bonding of molecules to the DNA strand, compared to control.
Identifier: WBPhenotype:0001257
Parent terms: is a DNA damage induced focus formation variant

Genes whose perturbation gives this phenotype (3):
- fcd-2 (FANCD2): (allele) WBPaper00035602
- fnci-1 (FANCI helical domain-containing protein): (allele) WBPaper00035602
- fncm-1 (FANCM (Fanconi anemia complex component M) homolog): (allele) WBPaper00035602
